Phenotype: sensitive to hydroxyurea (part 2 of 4)
Species: Schizosaccharomyces pombe
Database: PomBase single-locus phenotype annotations
Description: A phenotype observed in the vegetative growth phase of the life cycle in which cells show increased sensitivity to hydroxyurea. Cells stop growing (and may die) at a concentration of hydroxyurea that allows wild type cells to grow.
Identifier: FYPO:0000088
Synonyms: hypersensitive to hydroxyurea; sensitive to HU; sensitive to hydroxyurea during vegetative growth
Parent terms: is a sensitive to DNA damaging agents

Genes whose perturbation gives this phenotype, continued:
- SPOM_SPAC823.09C: SPAC823.09cdelta (deletion, cell growth assay) PMID:37787768
- pfa5: pfa5delta (deletion, cell growth assay) PMID:37787768; pfa5delta (deletion, cell growth assay) PMID:23173672
- spo4: spo4delta (deletion, cell growth assay) PMID:15821139
- nse2: nse2-SA (amino_acid_mutation, Not assayed or wild type, cell growth assay) PMID:21444718; nse2-SA (amino_acid_mutation, Not assayed or wild type, cell growth assay) PMID:25002536; nse2-SA (amino_acid_mutation, Not assayed or wild type, cell growth assay) PMID:39786922; 1 more
- yar1: yar1delta (deletion, cell growth assay) PMID:37787768
- fnp1: fnp1delta (deletion, competitive growth assay) PMID:20537132
- ilv1: ilv1delta (deletion, cell growth assay) PMID:37787768
- gpi17: gpi17delta (deletion, competitive growth assay) PMID:20537132
- hhp1: hhp1-K40R (amino_acid_mutation, Not assayed or wild type, cell growth assay) PMID:39387272; hhp1-as (amino_acid_mutation, Not assayed or wild type, cell growth assay) PMID:39387272; hhp1delta (deletion, cell growth assay) PMID:37787768; 3 more
- vas2: vas2delta (deletion, cell growth assay) PMID:37787768
- mlo1: mlo1delta (deletion, cell growth assay) PMID:37787768
- mis4: mis4-242 (amino_acid_mutation, Not assayed or wild type, microscopy) PMID:9808627; mis4-242 (amino_acid_mutation, cell growth assay) PMID:7865880
- fip1: fip1delta (deletion, cell growth assay) PMID:37787768
- rav1: rav1delta (deletion, cell growth assay) PMID:37787768; rav1delta (deletion, cell growth assay) PMID:23697806
- hal3: hal3delta (deletion, cell growth assay) PMID:37787768
- uba42: uba42delta (deletion, cell growth assay) PMID:37787768
- shr3: shr3delta (deletion, cell growth assay) PMID:23173672
- arg6: arg6delta (deletion, cell growth assay) PMID:37787768
- vps32: vps32delta (deletion, cell growth assay) PMID:19264558
- apl5: apl5delta (deletion, cell growth assay) PMID:26791325
- pmp3: pmp3delta (deletion, cell growth assay) PMID:23173672
- ppk15: ppk15delta (deletion, cell growth assay) PMID:15821139
- cdc45: cdc45-S275A (amino_acid_mutation, Not assayed or wild type, cell growth assay) PMID:34108240; cdc45-R319I (amino_acid_mutation, Not assayed or wild type, cell growth assay) PMID:34108240; cdc45-S397D (amino_acid_mutation, Not assayed or wild type, cell growth assay) PMID:34108240; 6 more
- lon1: lon1delta (deletion, cell growth assay) PMID:37787768
- msn5: msn5delta (deletion, cell growth assay) PMID:23173672
- nup120: nup120delta (deletion, cell growth assay) PMID:24637836
- loz1: loz1delta (deletion, cell growth assay) PMID:37787768
- ppr6 (PPR-repeat protein ppr6): ppr6delta (deletion, cell growth assay) PMID:23173672
- gpt1: gpt1delta (deletion, cell growth assay) PMID:37787768; gpt1delta (deletion, cell growth assay) PMID:23173672
- pnk1: pnk1delta (deletion, cell growth assay) PMID:19264558
- SPOM_SPAC1B3.20: SPAC1B3.20delta (deletion, cell growth assay) PMID:37787768
- sty1: sty1delta (deletion, cell growth assay) PMID:15821139; sty1delta (deletion, cell growth assay) PMID:8557102
- grh1: grh1delta (deletion, cell growth assay) PMID:23173672
- met14: met14delta (deletion, cell growth assay) PMID:23173672
- erd2 (HDEL receptor): erd2delta (deletion, cell growth assay) PMID:37787768; erd2delta (deletion, cell growth assay) PMID:26791325
- ecm33: ecm33delta (deletion, cell growth assay) PMID:37787768
- ubp4: ubp4delta (deletion, cell growth assay) PMID:23173672
- tps3: tps3delta (deletion, cell growth assay) PMID:23173672
- ips1: ips1delta (deletion, cell growth assay) PMID:37787768; ips1delta (deletion, cell growth assay) PMID:23173672
- ubp8: ubp8delta (deletion, cell growth assay) PMID:37787768; ubp8delta (deletion, cell growth assay) PMID:21642955
- rpl501 (60S ribosomal protein uL18): rpl501delta (deletion, cell growth assay) PMID:37787768
- set13: set13delta (deletion, cell growth assay) PMID:23173672
- grx5: grx5delta (deletion, cell growth assay) PMID:37787768
- nc-tgp1: nc-tgp1::ura4+ (disruption, Not assayed or wild type, cell growth assay) PMID:25428589
- sus1: sus1delta (deletion, cell growth assay) PMID:37787768; sus1delta (deletion, cell growth assay) PMID:27168121; sus1delta (deletion, cell growth assay) PMID:21642955
- laf1 (clr6 L-associated factor 1 Laf1): laf1delta (deletion, cell growth assay) PMID:23173672; laf1delta (deletion, cell growth assay) PMID:37787768
- icl1: icl1delta (deletion, cell growth assay) PMID:23173672
- hrp1: hrp1delta (deletion, cell growth assay) PMID:37787768
- sst2: sst2delta (deletion, cell growth assay) PMID:26412298
- cuf2: cuf2delta (deletion, cell growth assay) PMID:23173672
- pku80 (Ku domain protein Pku80): pku80delta (deletion, cell growth assay) PMID:37787768
- ubi3: ubi3delta (deletion, cell growth assay) PMID:23173672
- SPOM_SPAC1F12.10C (NADPH-hemoprotein reductase): SPAC1F12.10cdelta (deletion, cell growth assay) PMID:23697806; SPAC1F12.10cdelta (deletion, cell growth assay) PMID:37787768
- SPOM_SPAC607.06C: SPAC607.06cdelta (deletion, cell growth assay) PMID:23173672
- mga2: mga2delta (deletion, cell growth assay) PMID:37787768
- mde3: mde3delta (deletion, cell growth assay) PMID:15821139
- hva22: hva22delta (deletion, cell growth assay) PMID:23173672
- hob3: hob3delta (deletion, cell growth assay) PMID:37787768
- ubi5: ubi5delta (deletion, cell growth assay) PMID:23697806
- cmp7: cmp7delta (deletion, cell growth assay) PMID:37787768
- nts1: nts1delta (deletion, cell growth assay) PMID:25002536
- ssu72: ssu72delta (deletion, cell growth assay) PMID:37787768
- stm1: stm1delta (deletion, cell growth assay) PMID:23173672
- osh41: osh41delta (deletion, cell growth assay) PMID:37787768
- png2: png2delta (deletion, cell growth assay) PMID:37787768
- mal3: mal3delta (deletion, cell growth assay) PMID:37787768
- ubc6: ubc6delta (deletion, cell growth assay) PMID:37787768
- gyp2: gyp2delta (deletion, cell growth assay) PMID:23173672
- hpz2: hpz2delta (deletion, cell growth assay) PMID:37787768
- rod1: rod1delta (deletion, cell growth assay) PMID:23173672
- ppr10: ppr10delta (deletion, cell growth assay) PMID:37787768
- mpa1 (protein Mpa1): mpa1delta (deletion, cell growth assay) PMID:37787768
- mcm4: mcm4-c70 (partial_amino_acid_deletion, Not assayed or wild type, cell growth assay) PMID:18753627; mcm4-c106 (partial_amino_acid_deletion, Not assayed or wild type, cell growth assay) PMID:18753627; mcm4delta828-911 (partial_amino_acid_deletion, Not assayed or wild type, cell growth assay) PMID:18753627; 1 more
- rad9: rad9-T225E (amino_acid_mutation, Not assayed or wild type, cell growth assay) PMID:21561865; rad9-192 (unknown, Not assayed or wild type, cell growth assay) PMID:1563349; rad9delta (deletion, cell growth assay) PMID:37787768; 23 more
- cdc73: cdc73delta (deletion, cell growth assay) PMID:37787768
- kap111: kap111delta (deletion, cell growth assay) PMID:37787768
- pst1: pst1-2 (unknown, Not assayed or wild type, cell growth assay) PMID:17450151
- coq8 (protein kinase COQ8): coq8delta (deletion, cell growth assay) PMID:37787768; coq8delta (deletion, cell growth assay) PMID:19264558
- rpp202: rpp202delta (deletion, cell growth assay) PMID:37787768
- qtr1: qtr1delta (deletion, cell growth assay) PMID:23173672
- trs8502: trs8502delta (deletion, cell growth assay) PMID:23173672
- rho2: rho2delta (deletion, cell growth assay) PMID:34984977; rho2delta (deletion, cell growth assay) PMID:23697806
- ppr3: ppr3delta (deletion, cell growth assay) PMID:37787768
- ccp1: ccp1delta (deletion, cell growth assay) PMID:37787768
- SPOM_SPAC1039.08: soa1delta (deletion, cell growth assay) PMID:37787768
- dsc4: dsc4delta (deletion, cell growth assay) PMID:37787768
- eaf6: eaf6delta (deletion, cell growth assay) PMID:37787768
- ent3: ent3delta (deletion, cell growth assay) PMID:37787768
- dsk1: dsk1delta (deletion, cell growth assay) PMID:15821139; dsk1delta (deletion, cell growth assay) PMID:23697806; dsk1delta (deletion, cell growth assay) PMID:32062975; 1 more
- ire1: ire1delta (deletion, cell growth assay) PMID:15821139
- trs8501: trs8501delta (deletion, cell growth assay) PMID:23173672
- lip2: lip2delta (deletion, cell growth assay) PMID:37787768
- rcf2: rcf2delta (deletion, cell growth assay) PMID:37787768
- spd1: spd1delta (deletion, cell growth assay) PMID:26890608
- SPOM_SPAC27E2.11C (Schizosaccharomyces specific protein): SPAC27E2.11cdelta (deletion, cell growth assay) PMID:37787768
- ark1: ark1-T8 (unknown, Not assayed or wild type, cell growth assay) PMID:21712547; ark1-T7 (unknown, Not assayed or wild type, cell growth assay) PMID:21712547; ark1-T11 (unknown, Not assayed or wild type, cell growth assay) PMID:21712547
- ade5: ade5delta (deletion, cell growth assay) PMID:37787768
- trr1 (thioredoxin reductase Trr1): trr1delta (deletion, cell growth assay) PMID:28640807
- pol1: swi7-1 (amino_acid_mutation, Not assayed or wild type, cell growth assay) PMID:23071723
- wsc1: wsc1delta (deletion, cell growth assay) PMID:37787768
- elp3: elp3delta (deletion, cell growth assay) PMID:34984977; elp3delta (deletion, cell growth assay) PMID:37787768
- stb3: stb3delta (deletion, cell growth assay) PMID:23173672
- mug115: mug115delta (deletion, cell growth assay) PMID:23173672
- mad1: mad1delta (deletion, cell growth assay) PMID:23173672
- dph3: dph3delta (deletion, cell growth assay) PMID:37787768
- SPOM_SPAC1952.10C: SPAC1952.10cdelta (deletion, cell growth assay) PMID:23173672
- his6: his6delta (deletion, cell growth assay) PMID:37787768
- apl2: apl2delta (deletion, cell growth assay) PMID:37787768
- frp1 (Fe(3+)-chelate reductase Frp1): frp1delta (deletion, cell growth assay) PMID:23697806
- mce1: mce1delta (deletion, cell growth assay) PMID:37787768
- mtg1: mtg1delta (deletion, cell growth assay) PMID:23173672
- suc22: suc22-S239F (amino_acid_mutation, Not assayed or wild type, cell growth assay) PMID:38188419
- srm1 (spermidine synthase): srm1delta (deletion, cell growth assay) PMID:37787768
- arf6: arf6delta (deletion, cell growth assay) PMID:37787768
- SPOM_SPNCRNA.463: SPNCRNA.463+ (wild_type, Overexpression, cell growth assay) PMID:34984977
- hgh1: hgh1delta (deletion, cell growth assay) PMID:23173672
- cfh1: cfh1delta (deletion, cell growth assay) PMID:37787768
- ldb1: ldb1delta (deletion, cell growth assay) PMID:23697806
- sgf73: sgf73delta (deletion, cell growth assay) PMID:37787768; sgf73delta (deletion, cell growth assay) PMID:23173672; sgf73delta (deletion, cell growth assay) PMID:21642955
- gid2: gid2delta (deletion, cell growth assay) PMID:37787768
- grn1: grn1delta (deletion, cell growth assay) PMID:37787768
- cgi121: cgi121delta (deletion, cell growth assay) PMID:37787768
- tma23 (ribosome biogenesis protein): tma23delta (deletion, cell growth assay) PMID:37787768; tma23delta (deletion, cell growth assay) PMID:25375137
- rlc1: rlc1delta (deletion, cell growth assay) PMID:37787768
- mok12: mok12delta (deletion, cell growth assay) PMID:23173672
- plc1: plc1delta (deletion, cell growth assay) PMID:37787768
- gar2: gar2delta (deletion, cell growth assay) PMID:37787768
- vps901: vps901delta (deletion, cell growth assay) PMID:37787768
- bub1: bub1delta (deletion, cell growth assay) PMID:15821139
- rpl2002: rpl2002delta (deletion, cell growth assay) PMID:37787768
- ubr1: ubr1delta (deletion, cell growth assay) PMID:37787768; ubr1delta (deletion, cell growth assay) PMID:23697806
- dbp3: dbp3delta (deletion, cell growth assay) PMID:23173672
- rps1101: rps1101delta (deletion, cell growth assay) PMID:37787768
- SPOM_SPAC4H3.17: SPAC4H3.17delta (deletion, cell growth assay) PMID:37787768
- ppk33: ppk33delta (deletion, cell growth assay) PMID:15821139
- ptc4 (mitochondrial serine/threonine protein phosphatase PP2C catalytic subunit Ptc4): ptc4delta (deletion, cell growth assay) PMID:37787768
- ade2: ade2delta (deletion, cell growth assay) PMID:37787768
- sdo1: sdo1delta (deletion, cell growth assay) PMID:37787768
- asc1: asc1delta (deletion, cell growth assay) PMID:37787768
- his3: his3delta (deletion, cell growth assay) PMID:37787768
- lsb1: lsb1delta (deletion, cell growth assay) PMID:23173672
- etr1: etr1delta (deletion, cell growth assay) PMID:37787768
- oca8: oca8delta (deletion, cell growth assay) PMID:37787768
- eme1 (Holliday junction resolvase subunit Eme1): eme1delta (deletion, cell growth assay) PMID:37787768; eme1delta (deletion, cell growth assay) PMID:19264558; eme1delta (deletion, cell growth assay) PMID:40594858
- mam301: mam301delta (deletion, cell growth assay) PMID:23173672
- wdr44: wdr44delta (deletion, cell growth assay) PMID:37787768
- mok13: mok13delta (deletion, cell growth assay) PMID:23173672
- ubp16: ubp16delta (deletion, cell growth assay) PMID:37787768
- mis3: mis3-224 (amino_acid_mutation, cell growth assay) PMID:10947840; mis3-224 (amino_acid_mutation, Not assayed or wild type, transcript expression level) PMID:10947840
- pof12: pof12delta (deletion, cell growth assay) PMID:37787768
- irs4: irs4delta (deletion, cell growth assay) PMID:23173672
- rsc4: rsc4delta (deletion, cell growth assay) PMID:37787768
- SPOM_SPCC1259.08: SPCC1259.08delta (deletion, cell growth assay) PMID:23173672
- ftm5: ftm5delta (deletion, cell growth assay) PMID:23173672
- gpd1: gpd1delta (deletion, cell growth assay) PMID:37787768
- fil1: fil1delta (deletion, cell growth assay) PMID:23173672
- mgr2 (protein Mgr2): mgr2delta (deletion, cell growth assay) PMID:37787768
- pre6: pre6delta (deletion, cell growth assay) PMID:37787768
- nur1: nur1delta (deletion, cell growth assay) PMID:37787768; nur1delta (deletion, cell growth assay) PMID:19264558; nur1delta (deletion, competitive growth assay) PMID:20537132; 1 more
- gcd1: gcd1delta (deletion, cell growth assay) PMID:23173672
- rpp103: rpp103delta (deletion, cell growth assay) PMID:37787768
- btf3: btf3delta (deletion, cell growth assay) PMID:37787768
- vps45: vps45delta (deletion, cell growth assay) PMID:37787768
- gud1: gud1delta (deletion, cell growth assay) PMID:23173672
- ies6: ies6delta (deletion, cell growth assay) PMID:37787768; ies6delta (deletion, cell growth assay) PMID:19933844
- erm1: erm1delta (deletion, cell growth assay) PMID:34984977; erm1delta (deletion, cell growth assay) PMID:37787768; erm1delta (deletion, cell growth assay) PMID:23697806
- oct1 (peptidase Oct1): oct1delta (deletion, cell growth assay) PMID:37787768; oct1delta (deletion, cell growth assay) PMID:23173672; oct1delta (deletion, cell growth assay) PMID:23697806
- psm3: psm3-A561E (amino_acid_mutation, Not assayed or wild type, cell growth assay) PMID:29735656
- cox5: cox5delta (deletion, cell growth assay) PMID:37787768
- pos5: pos5delta (deletion, cell growth assay) PMID:37787768
- cyp9: cyp9delta (deletion, cell growth assay) PMID:37787768
- SPOM_SPBC1703.13C: mir1delta (deletion, cell growth assay) PMID:37787768
- ach1: ach1delta (deletion, cell growth assay) PMID:37787768
- rqt2: rqt2delta (deletion, cell growth assay) PMID:37787768; rqt2delta (deletion, cell growth assay) PMID:23173672
- idh1: idh1delta (deletion, cell growth assay) PMID:37787768
- SPOM_SPAC27E2.03C (Obg-like ATPase): ola1delta (deletion, cell growth assay) PMID:34984977; ola1delta (deletion, cell growth assay) PMID:37787768
- spt3: spt3delta (deletion, cell growth assay) PMID:21642955
- cuf1: cuf1delta (deletion, cell growth assay) PMID:37787768
- ppr5: ppr5delta (deletion, cell growth assay) PMID:37787768; ppr5delta (deletion, cell growth assay) PMID:23173672
- exg2: exg2delta (deletion, cell growth assay) PMID:23173672
- pub1: pub1delta (deletion, competitive growth assay) PMID:20537132; pub1delta (deletion, cell growth assay) PMID:23173672; pub1delta (deletion, cell growth assay) PMID:37787768
- sap14: sap14delta (deletion, cell growth assay) PMID:37787768
- nvj2: nvj2delta (deletion, cell growth assay) PMID:37787768
- ppa2: ppa2delta (deletion, cell growth assay) PMID:37787768
- bir1: cut17-275 (amino_acid_mutation, Not assayed or wild type, cell growth assay) PMID:11554922
- SPOM_SPBC25B2.08: SPBC25B2.08delta (deletion, cell growth assay) PMID:37787768
- fep1: fep1delta (deletion, cell growth assay) PMID:37787768; fep1delta (deletion, cell growth assay) PMID:19264558
- caf1: caf1delta (deletion, cell growth assay) PMID:37787768; caf1delta (deletion, cell growth assay) PMID:19264558; caf1delta (deletion, cell growth assay) PMID:25375137
- shm1: shm1delta (deletion, cell growth assay) PMID:37787768
- SPOM_SPNCRNA.1303: SPNCRNA.1303(93-419) (partial_nucleotide_deletion, Overexpression, cell growth assay) PMID:34984977
- ase1: ase1delta (deletion, cell growth assay) PMID:23697806; ase1delta (deletion, cell growth assay) PMID:26791325
- atg101: atg101delta (deletion, cell growth assay) PMID:23173672
- rpl1102: rpl1102delta (deletion, cell growth assay) PMID:37787768
- met16: met16delta (deletion, cell growth assay) PMID:37787768
- klp6 (kinesin-8 family plus-end directed microtubule motor Klp6): klp6delta (deletion, cell growth assay) PMID:37787768
- gid7 (WD repeat-containing protein): gid7delta (deletion, cell growth assay) PMID:37787768
- flx1: flx1delta (deletion, cell growth assay) PMID:37787768
- tea1 (cell end marker Tea1): tea1delta (deletion, cell growth assay) PMID:23697806; tea1delta (deletion, cell growth assay) PMID:37787768
- man1: man1delta (deletion, cell growth assay) PMID:23173672
- fis1: fis1delta (deletion, cell growth assay) PMID:23173672
- emc1: emc1delta (deletion, cell growth assay) PMID:37787768
- coq9: coq9delta (deletion, cell growth assay) PMID:37787768
- SPOM_SPBC23G7.10C: SPBC23G7.10cdelta (deletion, cell growth assay) PMID:37787768
- rpn10: rpn10delta (deletion, cell growth assay) PMID:23173672; rpn10delta (deletion, cell growth assay) PMID:37787768
- emr1: emr1delta (deletion, cell growth assay) PMID:37787768
- rad16: rad16delta (deletion, cell growth assay) PMID:37787768; rad16delta (deletion, cell growth assay) PMID:25203555
- ypa2: ypa2delta (deletion, cell growth assay) PMID:19264558
- pdr16: pdr16delta (deletion, cell growth assay) PMID:37787768
- imp1: imp1delta (deletion, cell growth assay) PMID:37787768; imp1delta (deletion, cell growth assay) PMID:19264558
- vma21: vma21delta (deletion, cell growth assay) PMID:25552606
- rpl3703: rpl3703delta (deletion, cell growth assay) PMID:37787768
- mik1: mik1delta (deletion, cell growth assay) PMID:37787768; mik1delta (deletion, cell growth assay) PMID:15821139; mik1delta (deletion, cell growth assay) PMID:19264558; 3 more
- rps1402: rps1402delta (deletion, cell growth assay) PMID:37787768
- rpc82 (DNA-directed RNA polymerase III complex subunit Rpc82): rpc82delta (deletion, cell growth assay) PMID:23173672
- cnd2: cnd2-1 (amino_acid_mutation, Not assayed or wild type, cell growth assay) PMID:12000964
- SPOM_SPBC1A4.04: SPBC1A4.04delta (deletion, cell growth assay) PMID:37787768
- SPOM_SPBC1778.09: SPBC1778.09delta (deletion, cell growth assay) PMID:37787768; SPBC1778.09delta (deletion, cell growth assay) PMID:23173672
- uge1: uge1delta (deletion, cell growth assay) PMID:37787768
- rps3002: rps3002delta (deletion, cell growth assay) PMID:37787768
- hmt2: hmt2delta (deletion, cell growth assay) PMID:37787768
- alg12: alg12delta (deletion, cell growth assay) PMID:37787768; alg12delta (deletion, cell growth assay) PMID:23173672
- mlo3 (RNA-binding protein Mlo3): mlo3delta (deletion, cell growth assay) PMID:23173672
- SPOM_SPCC1235.01: SPCC1235.01delta (deletion, cell growth assay) PMID:23697806
- csr102 (sec14 cytosolic factor family phosphatidylinositol transporter): csr102delta (deletion, cell growth assay) PMID:37787768
- sir1 (sulfite reductase beta subunit Sir1): sir1delta (deletion, cell growth assay) PMID:37787768
- nce103: nce103delta (deletion, cell growth assay) PMID:37787768
- ubi4: ubi4delta (deletion, cell growth assay) PMID:37787768
- nse5: nse5delta (deletion, cell growth assay) PMID:19264558; nse5delta (deletion, cell growth assay) PMID:23697806; nse5delta (deletion, cell growth assay) PMID:25552606; 2 more
- cmr2: cmr2delta (deletion, cell growth assay) PMID:34984977; cmr2delta (deletion, cell growth assay) PMID:23697806
- dnt1: dnt1delta (deletion, cell growth assay) PMID:37787768
- atp17: atp17delta (deletion, cell growth assay) PMID:37787768
- ppk24: ppk24delta (deletion, cell growth assay) PMID:15821139
- ers1: ers1delta (deletion, cell growth assay) PMID:23173672; ers1delta (deletion, cell growth assay) PMID:23697806
- ade10: ade10delta (deletion, cell growth assay) PMID:37787768
- eti1: eti1delta (deletion, cell growth assay) PMID:23173672
- kgd2: kgd2delta (deletion, cell growth assay) PMID:37787768; kgd2delta (deletion, cell growth assay) PMID:23697806
- alg3: alg3delta (deletion, cell growth assay) PMID:37787768
- leu3: leu3delta (deletion, cell growth assay) PMID:37787768
- ltv1: ltv1delta (deletion, cell growth assay) PMID:23173672
- dsc3: dsc3delta (deletion, cell growth assay) PMID:23173672; dsc3delta (deletion, cell growth assay) PMID:23697806; dsc3delta (deletion, cell growth assay) PMID:37787768
- SPOM_SPAC1327.01C: SPAC1327.01cdelta (deletion, cell growth assay) PMID:37787768
- gyp1: gyp1delta (deletion, cell growth assay) PMID:23173672; gyp1delta (deletion, cell growth assay) PMID:37787768
- pck2: pck2delta (deletion, cell growth assay) PMID:37787768; pck2delta (deletion, cell growth assay) PMID:15821139
- SPOM_SPCC1620.13: SPCC1620.13delta (deletion, cell growth assay) PMID:23173672
- ski2: ski2delta (deletion, cell growth assay) PMID:37787768
- cdc10: cdc10-2E (amino_acid_mutation, Not assayed or wild type, cell growth assay) PMID:19750219
- atg1: atg1delta (deletion, cell growth assay) PMID:15821139
- sim3: sim3delta (deletion, cell growth assay) PMID:23089178
- csn1: csn1delta (deletion, cell growth assay) PMID:23697806; csn1delta (deletion, cell growth assay) PMID:26791325; csn1delta (deletion, cell growth assay) PMID:26890608; 1 more
- rrp8: rrp8delta (deletion, cell growth assay) PMID:37787768
- ebs1: esl1delta (deletion, cell growth assay) PMID:23697806
- ima1: ima1delta (deletion, cell growth assay) PMID:37787768
- pob3: pob3delta (deletion, cell growth assay) PMID:17614284
- chp1: chp1delta (deletion, cell growth assay) PMID:29136238
- syj2: syj2delta (deletion, cell growth assay) PMID:23173672
- mtd1: mtd1delta (deletion, cell growth assay) PMID:23173672
- rps602: rps602delta (deletion, cell growth assay) PMID:37787768
- akr1: akr1delta (deletion, competitive growth assay) PMID:20537132; akr1delta (deletion, cell growth assay) PMID:23173672
- rst2: rst2delta (deletion, cell growth assay) PMID:34984977
- met1: met1delta (deletion, cell growth assay) PMID:37787768
- gdt1: gdt1delta (deletion, cell growth assay) PMID:23173672
- SPOM_SPBC12D12.05C (calcium-binding subfamily carrier protein): SPBC12D12.05cdelta (deletion, cell growth assay) PMID:37787768
- sgf11: sgf11delta (deletion, cell growth assay) PMID:37787768; sgf11delta (deletion, cell growth assay) PMID:21642955
- dad1: dad1delta (deletion, cell growth assay) PMID:37787768; dad1delta (deletion, cell growth assay) PMID:26791325
- sft2: sft2delta (deletion, cell growth assay) PMID:37787768
- SPOM_SPBC1604.12: SPBC1604.12delta (deletion, cell growth assay) PMID:23697806
- tcg1: tcg1delta (deletion, cell growth assay) PMID:23173672
- adh1: adh1delta (deletion, cell growth assay) PMID:34984977; adh1delta (deletion, cell growth assay) PMID:37787768
- nst1: nst1delta (deletion, cell growth assay) PMID:37787768
- gas5: gas5delta (deletion, cell growth assay) PMID:37787768
- dna2: dna2-S219A (amino_acid_mutation, Not assayed or wild type, cell growth assay) PMID:22682245; dna2-C1 (amino_acid_mutation, Not assayed or wild type, cell growth assay) PMID:10880469; dna2-C2 (amino_acid_mutation, Not assayed or wild type, cell growth assay) PMID:10880469
- nup124: nup124delta (deletion, cell growth assay) PMID:37787768; nup124delta (deletion, cell growth assay) PMID:25552606; nup124delta (deletion, cell growth assay) PMID:24637836
- vps41: vps41delta (deletion, cell growth assay) PMID:37787768
- arp10: arp10delta (deletion, cell growth assay) PMID:23173672
- shk2: shk2delta (deletion, cell growth assay) PMID:15821139
- san1: san1delta (deletion, cell growth assay) PMID:37787768
- cdc25: cdc25+ (wild_type, Overexpression, cell growth assay) PMID:2406029; cdc25+ (wild_type, Overexpression, cell growth assay) PMID:9832516
- aip1: aip1delta (deletion, cell growth assay) PMID:37787768; aip1delta (deletion, cell growth assay) PMID:19264558; aip1delta (deletion, competitive growth assay) PMID:20537132; 1 more
- mfm2: mfm2delta (deletion, cell growth assay) PMID:19264558; mfm2delta (deletion, cell growth assay) PMID:26791325
- trk2: trk2delta (deletion, cell growth assay) PMID:37787768
- SPOM_SPAC1783.01: SPAC1783.01delta (deletion, cell growth assay) PMID:37787768; SPAC1783.01delta (deletion, cell growth assay) PMID:23173672
- ssa1: ssa1delta (deletion, cell growth assay) PMID:23173672
- sls1: sls1delta (deletion, cell growth assay) PMID:37787768
- nup40: nup40delta (deletion, cell growth assay) PMID:37787768; nup40delta (deletion, cell growth assay) PMID:23697806
- dcd1: dcd1delta (deletion, cell growth assay) PMID:37787768; dcd1delta (deletion, cell growth assay) PMID:19264558; dcd1delta (deletion, competitive growth assay) PMID:20537132; 1 more
- tif308: tif308delta (deletion, cell growth assay) PMID:34984977
- arg12: arg12delta (deletion, cell growth assay) PMID:37787768
- tel2: tel2+ (wild_type, Knockdown, cell growth assay) PMID:17189249; tel2-C307Y (amino_acid_mutation, Not assayed or wild type, cell growth assay) PMID:31332096
- ppk16: ppk16delta (deletion, cell growth assay) PMID:15821139
- coq7: coq7delta (deletion, cell growth assay) PMID:37787768
- cyr1: cyr1delta (deletion, cell growth assay) PMID:37787768
- cti6: cti6delta (deletion, cell growth assay) PMID:37787768
- pet1: pet1delta (deletion, cell growth assay) PMID:37787768; pet1delta (deletion, cell growth assay) PMID:23173672
- for3: for3delta (deletion, cell growth assay) PMID:37787768
- trm61 (tRNA (m1A) methyltransferase complex catalytic subunit Trm61): trm61delta (deletion, cell growth assay) PMID:23173672
- cut12 (protein Cut12): cut12.s11 (amino_acid_mutation, Not assayed or wild type, cell growth assay) PMID:1549179
- rsa3: rsa3delta (deletion, cell growth assay) PMID:37787768
- atp11: atp11delta (deletion, cell growth assay) PMID:37787768
- rad24: rad24delta (deletion, cell growth assay) PMID:37787768; rad24delta (deletion, cell growth assay) PMID:19264558; rad24delta (deletion, cell growth assay) PMID:26791325
- SPOM_SPAC3H5.11: SPAC3H5.11delta (deletion, cell growth assay) PMID:19264558
- htr12: htr12delta (deletion, cell growth assay) PMID:23173672
- sdc1: sdc1delta (deletion, cell growth assay) PMID:25552606; sdc1delta (deletion, cell growth assay) PMID:37787768
- rad51 (RecA family recombinase RAD51): rad51+ (wild_type, Overexpression, cell growth assay) PMID:24741789; rad51delta (deletion, cell growth assay) PMID:37787768; rad51delta (deletion, cell growth assay) PMID:19264558; 12 more
- crb2: crb2-S666R (amino_acid_mutation, Not assayed or wild type, Western blot assay) PMID:18676809; crb2-C663R (amino_acid_mutation, Not assayed or wild type, Western blot assay) PMID:18676809; crb2-S666A (amino_acid_mutation, Not assayed or wild type, Western blot assay) PMID:18676809; 14 more
- msh6 (DNA mismatch repair protein): msh6delta (deletion, cell growth assay) PMID:23697806
- rrp2: rrp2delta (deletion, cell growth assay) PMID:23697806
- gcs2: gcs2delta (deletion, cell growth assay) PMID:37787768
- sgo1 (shugoshin Sgo1): sgo1delta (deletion, cell growth assay) PMID:23173672
- tea2: tea2delta (deletion, cell growth assay) PMID:37787768
- rps001 (40S ribosomal protein uS2): rps001delta (deletion, cell growth assay) PMID:37787768
- rfc3: rfc3-1 (amino_acid_mutation, Not assayed or wild type, cell growth assay) PMID:10588638; rfc3-1 (amino_acid_mutation, Not assayed or wild type, cell growth assay) PMID:26368543
- tom7: tom7delta (deletion, cell growth assay) PMID:23173672
- pom1: pom1delta (deletion, cell growth assay) PMID:37787768; pom1delta (deletion, cell growth assay) PMID:15821139
- orc1: rid1-1 (nucleotide_mutation, Not assayed or wild type, cell growth assay) PMID:20799962
- ptl3 (triacylglycerol lipase): ptl3delta (deletion, cell growth assay) PMID:23173672
- ste20: ste20delta (deletion, cell growth assay) PMID:19264558; ste20delta (deletion, cell growth assay) PMID:23697806; ste20delta (deletion, cell growth assay) PMID:23703609; 1 more
- vps66: vps66delta (deletion, cell growth assay) PMID:37787768
- nup60: nup60delta (deletion, cell growth assay) PMID:37787768; nup60delta (deletion, cell growth assay) PMID:19264558; nup60delta (deletion, cell growth assay) PMID:24637836; 1 more
- mkh1: mkh1delta (deletion, cell growth assay) PMID:15821139; mkh1delta (deletion, cell growth assay) PMID:23173672
- rad57: rad57delta (deletion, cell growth assay) PMID:37787768; rad57delta (deletion, cell growth assay) PMID:19185548
- blt1 (ubiquitin domain-like protein Blt1): blt1delta (deletion, cell growth assay) PMID:37787768
- cox6: cox6delta (deletion, cell growth assay) PMID:23173672
- dlc2: dlc2delta (deletion, cell growth assay) PMID:37787768; dlc2delta (deletion, cell growth assay) PMID:23173672
- med1: med1delta (deletion, cell growth assay) PMID:37787768
- SPOM_SPCC613.03: ssp120delta (deletion, cell growth assay) PMID:23173672
- csn5: csn5delta (deletion, cell growth assay) PMID:25795664
- rad31: rad31delta (deletion, cell growth assay) PMID:37787768; rad31delta (deletion, cell growth assay) PMID:9092625
